Organism: Arabidopsis thaliana
Source: Gene Ontology annotations
Aspect: biological process
Evidence codes: IBA biological aspect of ancestor; IGI genetic interaction; IMP mutant phenotype

Genes annotated directly (6):
- ABCB19 (ATP binding cassette subfamily B19): acts upstream of or within, IMP PMID:32855213
- AIL6 (AINTEGUMENTA-like 6): acts upstream of or within, IGI with AIL5, AIL7 PMID:23277580 | involved in, IBA
- CTF7 (protein CTF7): acts upstream of or within, IMP PMID:23750584
- AIL7 (AINTEGUMENTA-like 7): acts upstream of or within, IGI with AIL6, AIL5 PMID:23277580 | involved in, IBA
- AIL5 (AINTEGUMENTA-like 5): acts upstream of or within, IGI with AIL6, AIL7 PMID:23277580 | involved in, IBA
- PHOT1 (phototropin 1): acts upstream of or within, IMP PMID:32855213

GO term: leaf phyllotactic patterning
The radial pattern formation process that results in the formation of leaf primordia around the center of a shoot apical meristem.
Identifier: GO:0060772
Parent terms: is a phyllotactic patterning
